Prefoldin mediated transfer of substrate to CCT/TriC
Homo sapiens, Harmonizome dataset Reactome Pathways 2024

Link: https://reactome.org/PathwayBrowser/#/R-HSA-389957
Set type: pathway
Association: protein-pathway associations from curated pathways
Measurement: association by literature curation

Genes (27):
ACTB CCT2 CCT3 CCT4 CCT5 CCT6A CCT6B CCT7 CCT8 PFDN1 PFDN2 PFDN4 PFDN5 PFDN6 TCP1 TUBA1A TUBA1C TUBA3C TUBA4A TUBB1 TUBB2A TUBB2B TUBB3 TUBB4A TUBB4B
TUBB6 VBP1
